Relations of Homo sapiens TANK in curated interaction databases, through Pathway Commons

TANK interacts with ACTG1 (IntAct/BioGRID) [PMID 30561431]; ADSS2 (IntAct/BioGRID) [PMID 30561431]; AHNAK (IntAct/BioGRID) [PMID 30561431]; AIMP2 (BioGRID) [PMID 21988832]; AMOT (IntAct/BioGRID) [PMID 30561431]; AMOTL1 (IntAct/BioGRID) [PMID 30561431]; ANAPC7 (IntAct/BioGRID) [PMID 30561431]; ANXA4 (IntAct/BioGRID) [PMID 30561431]; AP2A1 (IntAct/BioGRID) [PMID 30561431]; APBA3 (IntAct/BioGRID) [PMID 21903422]; APP (BioGRID) [PMID 21832049]; ARB2A (BioGRID) [PMID 33961781]; ATG16L1 (BioGRID) [PMID 37689310]; ATP5F1A (IntAct/BioGRID) [PMID 30561431]; ATP5F1B (IntAct/BioGRID) [PMID 30561431]; ATP6V1H (IntAct/BioGRID) [PMID 21988832]; BAIAP2L1 (IntAct/BioGRID) [PMID 30561431]; BBOX1 (IntAct/BioGRID) [PMID 26186194, 28514442, 33961781]; BICD1 (BioGRID) [PMID 28718761]; BICD2 (BioGRID) [PMID 28718761]; BIK (IntAct/BioGRID) [PMID 21988832]; BIRC2 (IntAct/BioGRID) [PMID 21903422, 23524849, 30561431, 33961781]; BIRC3 (IntAct/BioGRID) [PMID 23524849]; C9orf72 (BioGRID) [PMID 27103069]; CACNA2D2 (IntAct/BioGRID) [PMID 30561431].
TANK interacts with CALM2 (IntAct) [PMID 14743216]; CALML3 (IntAct/BioGRID) [PMID 30561431]; CAMK2B (IntAct/BioGRID) [PMID 30561431]; CBLB (BioGRID) [PMID 17878343]; CCDC112 (IntAct/BioGRID) [PMID 30561431]; CCDC138 (IntAct/BioGRID) [PMID 30561431]; CCDC50 (IntAct/BioGRID) [PMID 30561431]; CCDC77 (IntAct/BioGRID) [PMID 30561431]; CD40 (BioGRID) [PMID 17878343, 26779844]; CDC37 (HPRD) [PMID 14743216]; CDC6 (IntAct/BioGRID) [PMID 30561431]; CENPQ (BioGRID) [PMID 33961781]; CEP128 (IntAct/BioGRID) [PMID 26638075]; CEP131 (IntAct/BioGRID) [PMID 30561431]; CEP135 (IntAct/BioGRID) [PMID 30561431]; CEP63 (IntAct/BioGRID) [PMID 25416956, 26638075]; CEP95 (IntAct/BioGRID) [PMID 30561431]; CETN3 (IntAct/BioGRID) [PMID 30561431]; CFTR (IntAct) [PMID 36012204]; CHUK (BIND/IntAct/BioGRID) [PMID 12133833, 30561431]; CKAP2 (IntAct/BioGRID) [PMID 30561431]; CLTC (IntAct) [PMID 14743216]; CNOT1 (IntAct/BioGRID) [PMID 30561431]; CNOT10 (IntAct/BioGRID) [PMID 30561431]; CNOT3 (IntAct/BioGRID) [PMID 30561431].
TANK interacts with CNOT9 (IntAct/BioGRID) [PMID 30561431]; CNTFR (IntAct/BioGRID) [PMID 30561431]; COPB1 (BioGRID) [PMID 21988832]; CPS1 (IntAct) [PMID 30561431]; CSNK1A1 (IntAct/BioGRID) [PMID 30561431]; CSNK1D (IntAct/BioGRID) [PMID 30561431]; CSNK2A2 (BioGRID) [PMID 35271311]; CUL3 (BioGRID) [PMID 35563538]; DIABLO (BioGRID) [PMID 33961781]; DNAJB4 (IntAct/BioGRID) [PMID 30561431]; DYNC2H1 (IntAct/BioGRID) [PMID 30561431]; EIF3K (IntAct/BioGRID) [PMID 30561431]; EIF4G2 (IntAct/BioGRID) [PMID 30561431]; ELOC (IntAct/BioGRID) [PMID 30561431]; EPHB4 (IntAct/BioGRID) [PMID 30561431]; EPS8 (IntAct/BioGRID) [PMID 30561431]; ERO1A (IntAct/BioGRID) [PMID 30561431]; ESR2 (BioGRID) [PMID 29509190]; FADD (IntAct/BioGRID) [PMID 30561431]; FAM20C (IntAct/BioGRID) [PMID 30561431]; FBLN1 (IntAct/BioGRID) [PMID 21988832]; FBXO38 (BioGRID) [PMID 33961781]; FHL1 (IntAct) [PMID 30561431]; FUBP3 (IntAct/BioGRID) [PMID 30561431]; GDI1 (IntAct/BioGRID) [PMID 30561431].
TANK interacts with GIGYF2 (IntAct/BioGRID) [PMID 30561431]; GPSM1 (IntAct/BioGRID) [PMID 30561431]; GSK3A (IntAct/BioGRID) [PMID 30561431]; GSK3B (IntAct/BioGRID) [PMID 30561431]; H3C13 (IntAct/BioGRID) [PMID 30561431]; H3C14 (IntAct/BioGRID) [PMID 30561431]; H3C15 (IntAct/BioGRID) [PMID 30561431]; HABP2 (IntAct/BioGRID) [PMID 30561431]; HAX1 (IntAct/BioGRID) [PMID 30561431]; HEATR1 (IntAct/BioGRID) [PMID 30561431]; HERC2 (BioGRID) [PMID 22261722]; HIF1AN (IntAct/BioGRID) [PMID 26972000]; HLA-C (IntAct/BioGRID) [PMID 21988832]; HNRNPH1 (BioGRID) [PMID 35271311]; HNRNPM (IntAct) [PMID 14743216]; HNRNPU (IntAct) [PMID 14743216]; HSP90AA1 (HPRD) [PMID 14743216]; HSP90AB1 (HPRD) [PMID 14743216]; HSPA13 (IntAct/BioGRID) [PMID 30561431]; HSPA1L (IntAct) [PMID 14743216]; HSPA2 (IntAct/BioGRID) [PMID 30561431]; HSPA5 (IntAct) [PMID 14743216]; HSPA8 (IntAct) [PMID 14743216]; HSPA9 (IntAct) [PMID 14743216]; HTT (IntAct) [PMID 17500595, 32814053].
TANK interacts with HVCN1 (BioGRID) [PMID 33961781]; IARS1 (IntAct) [PMID 14743216]; IGHA1 (IntAct) [PMID 30561431]; IGHG1 (IntAct) [PMID 30561431]; IGKC (IntAct) [PMID 30561431]; IKBKB (IntAct/BioGRID) [PMID 30561431]; IKBKE (BIND/IntAct/BioGRID/HPRD) [PMID 10759890, 12133833, 17568778, 17823124, 21212807, 21931555 and 3 more]; IKBKG (BIND/IntAct/BioGRID/HPRD) [PMID 12133833, 17468758, 20484576, 21988832, 25861989, 28514442 and 3 more]; INPP5K (IntAct/BioGRID) [PMID 21988832]; INTS7 (IntAct/BioGRID) [PMID 30561431]; IPO5 (IntAct) [PMID 14743216]; IQCB1 (IntAct/BioGRID) [PMID 30561431]; IQGAP3 (IntAct/BioGRID) [PMID 30561431]; IRF3 (BioGRID) [PMID 17823124]; IRF7 (BioGRID) [PMID 17823124]; ITGB1BP1 (BioGRID) [PMID 8710854]; IVL (IntAct/BioGRID) [PMID 30561431]; JCHAIN (IntAct/BioGRID) [PMID 30561431]; KARS1 (IntAct) [PMID 14743216]; KIF14 (IntAct/BioGRID) [PMID 30561431]; KIF2C (IntAct/BioGRID) [PMID 30561431]; KIF5C (IntAct/BioGRID) [PMID 30561431]; KIF7 (IntAct/BioGRID) [PMID 30561431]; KPNA2 (BioGRID) [PMID 21988832]; KRT1 (IntAct) [PMID 14743216].
TANK interacts with KRT15 (IntAct/BioGRID) [PMID 30561431]; KRT16 (IntAct) [PMID 14743216]; KRT79 (IntAct/BioGRID) [PMID 30561431]; KRT80 (IntAct/BioGRID) [PMID 30561431]; KRT9 (IntAct) [PMID 14743216]; LAMC1 (BioGRID) [PMID 21988832]; LARS1 (IntAct) [PMID 14743216]; MAP3K14 (BioGRID) [PMID 20184394]; MAP4K5 (HPRD) [PMID 10490605]; MARCHF5 (BioGRID) [PMID 21625535]; MBTPS1 (IntAct/BioGRID) [PMID 30561431]; MDH2 (IntAct/BioGRID) [PMID 30561431]; MEAK7 (IntAct/BioGRID) [PMID 30561431]; MIB1 (IntAct/BioGRID) [PMID 30561431]; MLF1 (IntAct/BioGRID) [PMID 30561431]; MOXD1 (IntAct/BioGRID) [PMID 30561431]; MRC2 (IntAct/BioGRID) [PMID 30561431]; MUL1 (IntAct) [PMID 24841215]; NAA50 (IntAct/BioGRID) [PMID 30561431]; NAP1L1 (IntAct) [PMID 14743216]; NCAPG2 (IntAct/BioGRID) [PMID 30561431]; NCS1 (IntAct/BioGRID) [PMID 30561431]; NEK2 (IntAct/BioGRID) [PMID 30561431]; NF2 (IntAct/BioGRID) [PMID 30561431]; NOC4L (IntAct/BioGRID) [PMID 30561431].
TANK interacts with NOL6 (IntAct/BioGRID) [PMID 30561431]; NPC2 (HPRD) [PMID 14743216]; NTPCR (IntAct/BioGRID) [PMID 30561431]; NUP62 (BioGRID) [PMID 33961781]; OBSL1 (IntAct/BioGRID) [PMID 30561431, 31343991]; OFD1 (IntAct/BioGRID) [PMID 30561431]; OGN (IntAct/BioGRID) [PMID 30561431]; OIT3 (IntAct/BioGRID) [PMID 30561431]; OTUD7B (IntAct/BioGRID) [PMID 30561431]; OXSR1 (IntAct/BioGRID) [PMID 30561431]; PAFAH1B1 (IntAct/BioGRID) [PMID 30561431]; PARVA (IntAct/BioGRID) [PMID 30561431]; PBXIP1 (BioGRID) [PMID 24488098]; PCSK5 (IntAct/BioGRID) [PMID 30561431]; PDPK1 (IntAct/BioGRID) [PMID 30561431]; PELI1 (IntAct/BioGRID) [PMID 30561431]; PFDN4 (IntAct/BioGRID) [PMID 30561431]; PFDN5 (IntAct/BioGRID) [PMID 30561431]; PICK1 (IntAct/BioGRID) [PMID 30561431]; PKN2 (IntAct/BioGRID) [PMID 30561431]; PLEC (IntAct/BioGRID) [PMID 30561431]; PLEKHB2 (IntAct/BioGRID) [PMID 30561431]; PLK1 (IntAct/BioGRID) [PMID 20484576, 21988832, 33961781]; PPIA (BioGRID) [PMID 30561431]; PPP2R5A (BioGRID) [PMID 30561431].
TANK interacts with PPP2R5D (IntAct/BioGRID) [PMID 30561431]; PPT1 (IntAct/BioGRID) [PMID 30561431]; PREP (IntAct) [PMID 30561431]; PRIM1 (IntAct/BioGRID) [PMID 30561431]; PRSS3 (IntAct/BioGRID) [PMID 30561431]; PSMD10 (BioGRID) [PMID 30561431]; RAB11B (IntAct) [PMID 30561431]; RAB9A (IntAct/BioGRID) [PMID 30561431]; RACGAP1 (BioGRID) [PMID 21988832]; RARA (IntAct) [PMID 25303530]; RARS1 (IntAct) [PMID 14743216]; RFC3 (IntAct/BioGRID) [PMID 30561431]; RFC4 (IntAct/BioGRID) [PMID 30561431]; RNF115 (IntAct/BioGRID) [PMID 30561431]; RNF41 (IntAct/BioGRID) [PMID 30561431]; SAPCD2 (IntAct/BioGRID) [PMID 30561431]; SASS6 (IntAct/BioGRID) [PMID 30561431]; SCPEP1 (IntAct/BioGRID) [PMID 30561431]; SDC4 (IntAct/BioGRID) [PMID 21988832]; SDCBP2 (IntAct/BioGRID) [PMID 30561431]; SDK2 (IntAct/BioGRID) [PMID 30561431]; SEPTIN2 (BioGRID) [PMID 33961781]; SERPINB4 (IntAct/BioGRID) [PMID 30561431]; SERPINB5 (IntAct/BioGRID) [PMID 30561431]; SH3RF1 (IntAct/BioGRID) [PMID 30561431].
TANK interacts with SHANK3 (IntAct) [PMID 21653829]; SMAD3 (IntAct/BioGRID) [PMID 21988832]; SNAP47 (IntAct/BioGRID) [PMID 30561431]; SPRR1B (IntAct/BioGRID) [PMID 30561431]; SRSF11 (IntAct/BioGRID) [PMID 25416956]; SSNA1 (IntAct/BioGRID) [PMID 30561431]; STK10 (IntAct/BioGRID) [PMID 30561431]; SUMO1 (IntAct) [PMID 21212807]; SUMO2 (IntAct/BioGRID) [PMID 21212807]; TAB2 (BioGRID) [PMID 15327770]; TBC1D31 (IntAct/BioGRID) [PMID 30561431]; TBK1 (IntAct/DIP/BioGRID/HPRD) [PMID 10581243, 14743216, 17568778, 17823124, 18307994, 21903422 and 16 more]; TBKBP1 (HPRD) [PMID 14743216]; TELO2 (IntAct/BioGRID) [PMID 30561431]; TENM3 (IntAct/BioGRID) [PMID 30561431]; TICAM1 (IntAct/BioGRID) [PMID 21903422]; TIPARP (BioGRID) [PMID 35439318]; TNF (BioGRID) [PMID 27307491, 30420664]; TNFAIP3 (IntAct/BioGRID) [PMID 30561431]; TNFRSF1A (BioGRID) [PMID 30420664]; TNIP1 (IntAct/BioGRID) [PMID 30561431]; TNIP2 (IntAct/BioGRID) [PMID 27609421, 30561431, 33961781]; TP53BP2 (IntAct/BioGRID) [PMID 25416956]; TRAF1 (IntAct/BioGRID/HPRD) [PMID 8710854, 21988832, 25996949, 28155233, 28514442, 33961781]; TRAF2 (IntAct/DIP/BioGRID/HPRD) [PMID 8710854, 10581243, 10759890, 12005438, 14743216, 20562859 and 7 more].
TANK interacts with TRAF3 (BIND/IntAct/DIP/BioGRID/HPRD) [PMID 8710854, 12005438, 14517219, 14743216, 17823124, 19380580 and 6 more]; TRAF4 (IntAct/BioGRID) [PMID 30561431]; TRAF5 (IntAct/BioGRID) [PMID 26779844, 30561431, 33961781]; TRAF6 (BioGRID) [PMID 25861989]; TRIM37 (BioGRID) [PMID 32908313]; TRIP6 (IntAct/BioGRID) [PMID 30561431]; TRMT6 (IntAct/BioGRID) [PMID 30561431]; TSC1 (IntAct/BioGRID) [PMID 21653829]; TUBA3C (IntAct) [PMID 14743216]; TUBA3D (IntAct) [PMID 14743216]; TXLNA (IntAct/BioGRID) [PMID 30561431]; TXLNG (IntAct/BioGRID) [PMID 30561431]; UBASH3B (IntAct/BioGRID) [PMID 30561431]; UEVLD (IntAct/BioGRID) [PMID 30561431]; ULBP3 (IntAct/BioGRID) [PMID 30561431]; ULK3 (IntAct/BioGRID) [PMID 30561431]; USP10 (BioGRID) [PMID 25861989]; USP7 (HPRD) [PMID 11279055]; UTP6 (IntAct/BioGRID) [PMID 30561431]; WEE2-AS1 (BioGRID) [PMID 36168628]; YOD1 (IntAct/BioGRID) [PMID 30561431]; ZC3H12A (IntAct/BioGRID/HPRD) [PMID 16189514, 25861989]; ZFAND2B (IntAct/BioGRID) [PMID 30561431]; ZFP36 (BioGRID) [PMID 21784977]; ZNF598 (IntAct/BioGRID) [PMID 30561431].
TANK is in a complex with AZI2 (CORUM) [PMID 14743216]; CDC37 (CORUM) [PMID 14743216]; HSP90AA1 (CORUM) [PMID 14743216]; HSP90AB1 (CORUM) [PMID 14743216]; IKBKE (IntAct) [PMID 14681455, 17142768, 21931631, 23395801]; TBK1 (IntAct/CORUM) [PMID 14681455, 14743216, 17142768, 21931631, 23395801]; TBKBP1 (CORUM) [PMID 14743216]; TRAF2 (CORUM) [PMID 14743216]; TRAF3 (CORUM) [PMID 14743216].